Organism: Danio rerio
Source: Gene Ontology annotations
Aspect: biological process
Evidence codes: IBA biological aspect of ancestor

Genes annotated directly (1):
- lsr (lipolysis stimulated lipoprotein receptor): involved in, IBA

GO term: tricellular tight junction assembly
The aggregation, arrangement and bonding together of a set of components to form a tricellular tight junction.
Identifier: GO:1904274
Synonyms: tricellular tight junction formation
Parent terms: is a tight junction assembly
